GOBP_GLYCOSYL_COMPOUND_BIOSYNTHETIC_PROCESS
Mus musculus, MSigDB 2026.2.Mm, GO biological process

glycosyl compound biosynthetic process

Exact source: GO:1901659

Members (23):
Ada, Adal, Adk, Adss1, Ak1, Aprt, Cad, Cda, Cdk1, Dctd, Dnph1, Dtymk, Fzr1, Hprt1, Lcmt2, Nt5e, Pgm2, Qng1, Tk1, Trmt12, Tyw1, Tyw3, Tyw5
